TSSK3 (testis specific serine kinase 3)
Homo sapiens, KEA3, HIPPIE library

Content: binding partners from HIPPIE

Interacting proteins (22):
RBCK1, OIP5, TRIM9, COXFA4L3, ADAMTSL4, GP2, FUT9, VPS52, HSP90AA1, TCF4, RBBP4, PJA1, HSP90AB1, ZBTB25, SMAD4, RIN3, EFHC2, LNX1, TLE5, IKZF3, GOLGA2, REL
